Organism: Mus musculus
Source: miEAA, GO Annotations indirect mature

microRNAs (3):
mmu-miR-24-3p mmu-miR-324-3p mmu-miR-425-5p

microRNA set: positive regulation of microtubule binding (GO:1904528)
